DNA double-strand break processing involved in repair via single-strand annealing
Homo sapiens, Gene Ontology annotations

The 5' to 3' exonucleolytic resection of the DNA at the site of the break to form a 3' single-strand DNA overhang that results in the repair of a double strand break via single-strand annealing.

Identifier: GO:0010792
Parent terms: is a DNA double-strand break processing; part of double-strand break repair via single-strand annealing
Aspect: biological process
Evidence codes: IBA biological aspect of ancestor; IDA direct assay; IEA electronic annotation; IMP mutant phenotype

Genes annotated directly (6):
- HELQ (helicase, POLQ like): involved in, IDA PMID:34937945; IBA
- RAD52 (RAD52 DNA repair protein): acts upstream of or within, IDA PMID:19506022 | involved in, IEA
- RBBP8 (RB binding protein 8, endonuclease): involved in, IMP PMID:18716619; IMP PMID:19202191; IBA
- RNF138 (ring finger protein 138): involved in, IMP PMID:26502057; IBA
- SLX1A (structure-specific endonuclease subunit SLX1A): involved in, IMP PMID:19595721
- SLX4 (SLX4 structure-specific endonuclease subunit): involved in, IMP PMID:19595721
